Organism: Homo sapiens
Source: Enrichr library Rummagene transcription factors
Set type: gene sets mined from supplementary tables of open-access papers
Resource: https://rummagene.com/

Genes (105):
- ACOT4 (acyl-CoA thioesterase 4)
- AGFG2 (ArfGAP with FG repeats 2)
- ALDH8A1 (aldehyde dehydrogenase 8 family member A1)
- AQP11 (aquaporin 11)
- ARHGAP6 (Rho GTPase activating protein 6)
- ARRDC3 (arrestin domain containing 3)
- ASPA (aspartoacylase)
- BCAR3 (BCAR3 adaptor protein, NSP family member)
- BHMT2 (betaine--homocysteine S-methyltransferase 2)
- CAMK2N1 (calcium/calmodulin dependent protein kinase II inhibitor 1)
- CAVIN2 (caveolae associated protein 2)
- CCDC68 (coiled-coil domain containing 68)
- CD207 (CD207 molecule)
- CHAC2 (ChaC glutathione specific gamma-glutamylcyclotransferase 2)
- CLDN1 (claudin 1)
- CNMD (chondromodulin)
- CNR2 (cannabinoid receptor 2)
- CPSF4L (cleavage and polyadenylation specific factor 4 like)
- CYB5R1 (cytochrome b5 reductase 1)
- CYP2U1 (cytochrome P450 family 2 subfamily U member 1)
- CYP7A1 (cytochrome P450 family 7 subfamily A member 1)
- DCLK3 (doublecortin like kinase 3)
- DDC (dopa decarboxylase)
- DNAJB4 (DnaJ heat shock protein family (Hsp40) member B4)
- DOK4 (docking protein 4)
- DUT (deoxyuridine triphosphatase)
- ECH1 (enoyl-CoA hydratase 1)
- EDA (ectodysplasin A)
- ENOX2 (ecto-NOX disulfide-thiol exchanger 2)
- ETNPPL (ethanolamine-phosphate phospho-lyase)
- FCGR2A (Fc gamma receptor IIa)
- FCGR2B (Fc gamma receptor IIb)
- FCGR2C (Fc gamma receptor IIc (gene/pseudogene))
- FMO2 (flavin containing dimethylaniline monoxygenase 2)
- FOXQ1 (forkhead box Q1)
- GAS1 (growth arrest specific 1)
- GATM (glycine amidinotransferase)
- GBA2 (glucosylceramidase beta 2)
- GDF10 (growth differentiation factor 10)
- GMNN (geminin DNA replication inhibitor)
- GNA12 (G protein subunit alpha 12)
- GREM2 (gremlin 2, DAN family BMP antagonist)
- HDHD3 (haloacid dehalogenase like hydrolase domain containing 3)
- HELLS (helicase, lymphoid specific)
- HES6 (hes family bHLH transcription factor 6)
- HIP1 (huntingtin interacting protein 1)
- HJV (hemojuvelin BMP co-receptor)
- HSPA1B (heat shock protein family A (Hsp70) member 1B)
- HUNK (hormonally up-regulated Neu-associated kinase)
- IRAG2 (inositol 1,4,5-triphosphate receptor associated 2)
- KANK2 (KN motif and ankyrin repeat domains 2)
- KCNK5 (potassium two pore domain channel subfamily K member 5)
- KDM1B (lysine demethylase 1B)
- KDR (kinase insert domain receptor)
- KLHL4 (kelch like family member 4)
- LRAT (lecithin retinol acyltransferase)
- LRTM1 (leucine rich repeat transmembrane protein 1)
- MAL (mal, T cell differentiation protein (MAL blood group))
- MAMDC2 (MAM domain containing 2)
- MID1IP1 (MID1 interacting protein 1)
- MKKS (MKKS centrosomal shuttling protein)
- MMD (monocyte to macrophage differentiation associated)
- MTMR7 (myotubularin related protein 7)
- MYCL (MYCL proto-oncogene, bHLH transcription factor)
- MYCLP1 (MYCL pseudogene 1)
- NGEF (neuronal guanine nucleotide exchange factor)
- NHERF2 (NHERF family PDZ scaffold protein 2)
- NSMCE4A (NSE4A component of SMC5/6 complex)
- ORMDL1 (ORMDL sphingolipid biosynthesis regulator 1)
- PAQR7 (progestin and adipoQ receptor family member 7)
- PEX14 (peroxisomal biogenesis factor 14)
- PGPEP1 (pyroglutamyl-peptidase I)
- PLPBP (pyridoxal phosphate binding protein)
- POLG2 (DNA polymerase gamma 2, accessory subunit)
- PRIM1 (DNA primase subunit 1)
- PTH1R (parathyroid hormone 1 receptor)
- PTPRB (protein tyrosine phosphatase receptor type B)
- RABAC1 (Rab acceptor 1)
- RAP1GAP (RAP1 GTPase activating protein)
- RASGRP3 (RAS guanyl releasing protein 3)
- RNF144B (ring finger protein 144B)
- RNF152 (ring finger protein 152)
- RNF170 (ring finger protein 170)
- RORC (RAR related orphan receptor C)
- RTKN (rhotekin)
- SDHB (succinate dehydrogenase complex iron sulfur subunit B)
- SDR9C7 (short chain dehydrogenase/reductase family 9C member 7)
- SH2D4A (SH2 domain containing 4A)
- SLC2A5 (solute carrier family 2 member 5)
- SLC40A1 (solute carrier family 40 member 1)
- SP5 (Sp5 transcription factor)
- SPARC (secreted protein acidic and cysteine rich)
- SPATA2L (spermatogenesis associated 2 like)
- SPC25 (SPC25 component of NDC80 kinetochore complex)
- SPNS2 (SPNS lysolipid transporter 2, sphingosine-1-phosphate)
- SREBF1 (sterol regulatory element binding transcription factor 1)
- STBD1 (starch binding domain 1)
- SUCNR1 (succinate receptor 1)
- SYDE2 (synapse defective Rho GTPase homolog 2)
- TK1 (thymidine kinase 1)
- TMED1 (transmembrane p24 trafficking protein 1)
- TMEM25 (transmembrane protein 25)
- USP2 (ubiquitin specific peptidase 2)
- WNT2 (Wnt family member 2)
- ZFYVE21 (zinc finger FYVE-type containing 21)

Gene list: PMC5291205-srep41905-s3.xlsx-LPS Datasets gmx-Unnamed 3 IRF6
Study: PMC5291205
